Organism: Homo sapiens
Source: miEAA, miRTarBase mature

microRNAs (32):
- hsa-miR-1262
- hsa-miR-152-5p
- hsa-miR-182-3p
- hsa-miR-26b-5p
- hsa-miR-29b-1-5p
- hsa-miR-3157-5p
- hsa-miR-3692-5p
- hsa-miR-371a-5p
- hsa-miR-371b-5p
- hsa-miR-372-5p
- hsa-miR-373-5p
- hsa-miR-423-3p
- hsa-miR-4252
- hsa-miR-4264
- hsa-miR-4290
- hsa-miR-4701-3p
- hsa-miR-542-3p
- hsa-miR-597-3p
- hsa-miR-6071
- hsa-miR-616-5p
- hsa-miR-622
- hsa-miR-661
- hsa-miR-6736-5p
- hsa-miR-6742-3p
- hsa-miR-6764-3p
- hsa-miR-6776-5p
- hsa-miR-6824-3p
- hsa-miR-6828-3p
- hsa-miR-6884-3p
- hsa-miR-6889-3p
- hsa-miR-92a-3p
- hsa-miR-93-3p

microRNA set: RTCB
